Regulator (lncRNA or gene): TNK2-AS1 (TNK2 antisense RNA 1)
Species: Homo sapiens
Database: LncTarD

Positively regulated targets (2):
- STAT3 (signal transducer and activator of transcription 3): Non-small cell lung cancer, interact with protein, angiogenesis(+); PMID 30454892
- VEGFA (vascular endothelial growth factor A): Non-small cell lung cancer, angiogenesis(+); PMID 30454892
